Gene set: germarium-derived egg chamber formation (GO:0007293)
Species: Drosophila melanogaster
Database: FlyEnrichr library GO Biological Process GeneRIF
Set type: genes linked to the term through PubMed papers that mention both

Genes (13):
aub, Cdc7, chic, chif, Cul2, eyg, grk, kug, Lar, Rab10, Socs36E, su(Hw), tsl
